protein localization to cell cortex
Rattus norvegicus, Gene Ontology annotations

A process in which a protein is transported to, or maintained in, the cell cortex.

Identifier: GO:0072697
Synonyms: protein localisation to cell cortex
Parent terms: is a protein localization to cell periphery
Aspect: biological process
Evidence codes: ISO sequence orthology; ISS sequence or structural similarity

Genes annotated directly (4):
- Ezr (ezrin): involved in, ISO
- Mex3b (mex-3 RNA binding family member B): acts upstream of or within, ISO
- Ilk (integrin-linked kinase): involved in, ISS; ISO
- Nubp1 (NUBP iron-sulfur cluster assembly factor 1): acts upstream of or within, ISO
